phosphoribosylaminoimidazolecarboxamide formyltransferase activity (GO:0004643)
Homo sapiens, miEAA, GO Annotations indirect mature

microRNAs (38):
hsa-miR-4786-5p, hsa-miR-4684-5p, hsa-miR-6895-3p, hsa-miR-6515-5p, hsa-miR-4799-5p, hsa-miR-576-5p, hsa-miR-1323, hsa-miR-5699-3p, hsa-miR-371a-5p, hsa-miR-548o-3p, hsa-miR-372-5p, hsa-miR-6732-3p, hsa-miR-4802-5p, hsa-miR-3682-3p, hsa-miR-10a-5p, hsa-miR-130b-5p, hsa-miR-616-5p, hsa-miR-371b-5p, hsa-miR-1180-3p, hsa-miR-1249-5p, hsa-miR-373-5p, hsa-miR-93-3p, hsa-miR-10b-5p, hsa-miR-339-5p, hsa-miR-6797-5p,
hsa-miR-3184-3p, hsa-miR-4645-3p, hsa-miR-6809-3p, hsa-miR-9500, hsa-miR-4421, hsa-miR-6849-3p, hsa-miR-942-5p, hsa-miR-4753-3p, hsa-miR-4263, hsa-miR-593-3p, hsa-miR-4293, hsa-miR-6818-3p, hsa-miR-520d-3p
